Organism: Homo sapiens
Source: GeneSigDB
Tissue: Breast
Study organism: Human
Platform: affy_U133Plus2
Source paper: PMID 20521089, SuppTable1a1

Genes (67):
ACTA2 AKT1 AKT2 CAV1 CCN1 CCN2 CD44 CD8A CD8B CDH11 CDH13 CDH2 COL1A2 DCN DSP EGFR FGF2 FGFR1 FGFR2 FGFR4 FN1 HOXB7 ILK ITGA2 ITGA3
ITGA6 ITGB1 ITGB4 IVL KRT14 KRT17 KRT5 KRT7 LCN2 LGALS3 LUM MET MMP13 MMP14 MMP2 MMP9 NFKB1 NFKB2 NOTCH1 NOTCH2 NOTCH3 NOTCH4 PLAU PLAUR RELA
S100A4 SDC1 SMAD2 SMAD3 SMAD4 SNAI1 SNAI2 SPARC TCF3 TGFB1 TGFB2 TGFB3 VIM WT1 YAP1 ZEB1 ZEB2

Signature: Breast_Blick10_69genes_EMT_up
Supplementary Table 1a The literature pertaining to EMT in breast cancer was searched and molecules shown empirically to cause EMT or change during EMT were assembled: Up-Regulated Genes
